ciliary neurotrophic factor receptor activity
Homo sapiens, miEAA, miRPathDB GO Molecular function mature

microRNAs (2):
- hsa-miR-223-5p
- hsa-miR-511-3p
